# heterochromatin boundary formation

Organism: Homo sapiens
Source: Gene Ontology annotations
Aspect: biological process
Evidence codes: IMP mutant phenotype

A process that forms a boundary that limits the spreading of heterochromatin along a chromosome.

Genes annotated directly (2):
- TRIP12 (thyroid hormone receptor interactor 12): involved in, IMP PMID:22884692
- UBR5 (ubiquitin protein ligase E3 component n-recognin 5): involved in, IMP PMID:22884692

Identifier: GO:0033696
Synonyms: regulation of extent of heterochromatin formation
Parent terms: is a heterochromatin organization; part of heterochromatin formation
